Disease: primary autosomal recessive microcephaly 28
Species: Xenopus laevis
Database: Alliance of Genome Resources disease annotations
Description: A primary autosomal recessive microcephaly that is characterized by reduced head size (down to -8 SD) and variably impaired intellectual development apparent from early childhood and that has material basis in homozygous mutation in the RRP7A gene on chromosome 22q13.
Identifier: DOID:0051039
Synonyms: MCPH28
Parent terms: is a autosomal recessive primary microcephaly
Evidence codes: IEA electronic annotation

Associated genes (2):
- rrp7a.S (ribosomal RNA processing 7 homolog A S homeolog): implicated via orthology, IEA based on RRP7A (Hsa)
- rrp7a.L (ribosomal RNA processing 7 homolog A L homeolog): implicated via orthology, IEA based on RRP7A (Hsa)
